Metabolism of cofactors
Rattus norvegicus, Reactome, Enrichment Map gene sets

Identifier: R-RNO-8978934.1
Note: members projected from human orthologs

Genes (24):
- Aco1 (aconitase 1)
- Akt1 (AKT serine/threonine kinase 1)
- Calm3 (calmodulin 3)
- Coq2 (coenzyme Q2, polyprenyltransferase)
- Coq3 (coenzyme Q3 methyltransferase)
- Coq4 (coenzyme Q4)
- Coq5 (coenzyme Q5, methyltransferase)
- Coq6 (coenzyme Q6 monooxygenase)
- Coq7 (coenzyme Q7, hydroxylase)
- Coq8a (coenzyme Q8A)
- Coq8b (coenzyme Q8B)
- Coq9 (coenzyme Q9)
- Gch1 (GTP cyclohydrolase 1)
- Gchfr (GTP cyclohydrolase I feedback regulator)
- Hpdl (4-hydroxyphenylpyruvate dioxygenase-like)
- Hsp90aa1 (heat shock protein 90 alpha family class A member 1)
- Idh1 (isocitrate dehydrogenase (NADP(+)) 1)
- Nos3 (nitric oxide synthase 3)
- Pdss1 (decaprenyl diphosphate synthase subunit 1)
- Pdss2 (decaprenyl diphosphate synthase subunit 2)
- Prkg2 (protein kinase cGMP-dependent 2)
- Pts (6-pyruvoyl-tetrahydropterin synthase)
- Spr (sepiapterin reductase)
- Stard7 (StAR-related lipid transfer domain containing 7)
